Organism: Homo sapiens
Source: Enrichr library Rare Diseases GeneRIF ARCHS4 Predictions
Set type: genes associated with a disease
Resource: https://www.ncbi.nlm.nih.gov/gene/about-generif

Genes (200):
RP11-958N24.1 GNAI2 ERGIC1 CLCN7 PFKL SLC4A2 PDXK SEMA4G PC IL13RA1 A2M ISY1-RAB43 MGAT1 PLXND1 ADAM15 MST1P2 USF2 MGAT4B ATXN7L3 CLUH ABHD12 SBF1 PPP6R1 CLPTM1 MAN2C1
MAN1B1 NIBAN2 GNB2 MAPKAPK2 SLC12A4 MAP3K11 DNAJC5 ACIN1 NOP9 ERF TF SERPIND1 SERPINF2 CTSZ DNM2 ASGR2 TPCN1 AHSG PPP6R2 UPF1 UNC93B1 SCAF1 CYP27A1 SLC16A3 PRRC2A
F2 SURF4 ARHGEF10L RUSF1 MAN2B1 HDLBP ACADVL NR5A1 SLC38A10 PCYT2 PTPN23 NUCB1 BLTP2 ANAPC2 GAA CYFIP1 MOGS AKT1S1 ACP2 LSS NFE2L1 CHPF2 NECTIN2 NOMO1 MINK1
ARFGAP1 CHMP4B TFE3 GRINA CAPNS1 INF2 TNRC18 SRC INTS1 SEPTIN9 INPPL1 TBC1D9B SMG5 TMEM94 TGOLN2 PPP1R12C CDC42BPB MST1 PPARD ZSWIM8 ZNF865 EPS8L2 LAMP1 SKIC2 NDST1
TOM1 SLC39A7 ENTPD6 ATRN KIAA2013 GNS CEBPB PHRF1 FURIN WDR81 CIC RAB5C TAOK2 OGFR LRP5 TMEM63B TMEM259 ATXN2L CTSD VAV2 FCGRT RRBP1 CNOT12 PACSIN2 TTYH3
CHPF LGALS3BP SBNO2 FGFR4 HS1BP3 MYO9B ZDHHC5 SIRPA ATP6AP1 TMEM127 TM9SF4 CORO1B TCIRG1 NAGLU LRP1 APH1A TNS3 CERS2 LAMB2 PLXNB2 SUPT6H DVL3 SDF4 CENPB SEC16A
FLII GPR107 RAPGEF1 PGAP6 GLUD1 PRKCSH RXRA AP3D1 P4HB PIEZO1 AKT1 ZC3H7B ACTN4 AP1B1 TPD52L2 NOMO2 MERTK ALDH4A1 GAK LRP10 APLP2 ITIH2 KHNYN PSAP CAPN1
EPHX1 PNPLA6 LASP1 NCOR2 C3 POR C2 ARHGEF11 ARAP1 GRN BAG6 C4A GANAB PCNX3 AMDHD2 KDM5C PLEKHM2 IGF2R TMBIM1 ABCD1 SLC26A1 CTDSP1 RAB35 SEC61A1 AGT

Gene set: Tangier disease
